Organism: Dictyostelium discoideum
Source: Gene Ontology annotations
Aspect: cellular component
Evidence codes: IEA electronic annotation

Genes annotated directly (3):
- orcB: part of, IEA
- orcD: part of, IEA
- orcE: part of, IEA

Further genes annotated to more specific terms (3):
orcA orcC orcF

GO term: origin recognition complex
A multisubunit complex that is located at the replication origins of a chromosome.
Identifier: GO:0000808
Synonyms: ORC; origin of replication recognition complex
Parent terms: is a protein-containing complex; part of chromosome
Child terms with annotated genes: nuclear origin of replication recognition complex (6)
